positive regulation of metallopeptidase activity (GO:1905050)
Homo sapiens, miEAA, GO Annotations indirect mature

microRNAs (74):
- hsa-let-7e-5p
- hsa-miR-1200
- hsa-miR-1285-3p
- hsa-miR-1296-3p
- hsa-miR-1324
- hsa-miR-155-5p
- hsa-miR-1587
- hsa-miR-1827
- hsa-miR-1910-3p
- hsa-miR-2110
- hsa-miR-224-3p
- hsa-miR-2467-3p
- hsa-miR-3125
- hsa-miR-3144-5p
- hsa-miR-3158-5p
- hsa-miR-3166
- hsa-miR-3187-5p
- hsa-miR-3191-3p
- hsa-miR-330-3p
- hsa-miR-335-5p
- hsa-miR-3620-5p
- hsa-miR-3677-5p
- hsa-miR-378g
- hsa-miR-3916
- hsa-miR-3926
- hsa-miR-3928-3p
- hsa-miR-4271
- hsa-miR-4316
- hsa-miR-4324
- hsa-miR-4481
- hsa-miR-4487
- hsa-miR-4492
- hsa-miR-4495
- hsa-miR-4498
- hsa-miR-4514
- hsa-miR-4649-3p
- hsa-miR-4652-5p
- hsa-miR-4656
- hsa-miR-4668-5p
- hsa-miR-4675
- hsa-miR-4692
- hsa-miR-4694-3p
- hsa-miR-4710
- hsa-miR-4717-5p
- hsa-miR-4725-3p
- hsa-miR-4741
- hsa-miR-4745-5p
- hsa-miR-4797-5p
- hsa-miR-491-5p
- hsa-miR-5001-5p
- hsa-miR-5008-5p
- hsa-miR-5189-5p
- hsa-miR-522-3p
- hsa-miR-544b
- hsa-miR-548s
- hsa-miR-5693
- hsa-miR-6089
- hsa-miR-612
- hsa-miR-6511a-5p
- hsa-miR-6511b-5p
- hsa-miR-6758-5p
- hsa-miR-6780b-5p
- hsa-miR-6810-5p
- hsa-miR-6811-5p
- hsa-miR-6829-5p
- hsa-miR-6838-3p
- hsa-miR-6856-5p
- hsa-miR-6859-5p
- hsa-miR-6860
- hsa-miR-759
- hsa-miR-762
- hsa-miR-7706
- hsa-miR-92a-3p
- hsa-miR-939-3p
